Organism: Homo sapiens
Source: Harmonizome dataset COMPARTMENTS Text-mining Protein Localization Evidence Scores 2025
Set type: cellular component
Association: protein-cellular component associations from automated text-mining of biomedical literature
Measurement: association by text-mining

Genes (290):
ALG12, ALG3, VMAC, POLI, PIGZ, MOGS, ONECUT3, ALG8, CLEC7A, LYSET, CLEC6A, ALG6, PIGC, PWP1, ALG1, PMM2, ALG11, LYPD8, DPAGT1, SLC35C1, SUGCT, JAGN1, DPM2, MAN1B1, MNS1,
PIGV, PIGO, PGM3, NAGPA, MOGAT2, BET1, RAB43, SLC37A4, UGGT2, ENGASE, PIGG, VWA3B, PIGN, GOLPH3L, PIGT, NSF, CD209, PIGS, SLC35B4, CHPF, COG5, POMGNT1, SLC35A1, USO1, XRCC5,
PIGL, KDELR1, ATP6V1G3, PIM2, SLC20A1, GALNT2, UGGT1, DPM3, SCFD1, PIGW, ATP6V0A4, ADCY10, CHIT1, GANAB, ATP6V1G2, DPM1, GNPTAB, CLEC4D, ATP6V0A1, ALG13, PNO1, SYCP2L, TCIRG1, HTN3, CHIA,
CYTH1, LEMD3, ATP6V0A2, GNS, ATP6V1G1, COG7, STX5, RPN1, ATP6V1F, GPAA1, RAB1A, SLC35A3, EDN2, TMEM165, FHIP1B, DOLK, SAMTOR, VTI1B, CLEC4E, PIGU, SLC35D2, DNAH8, SEC16A, NECTIN3, SLC38A11,
COG3, CANX, THRA, RPN2, AGL, PIGA, GOLPH3, POMT2, ARF1, TMPRSS4, ATP6V1A, COG1, ENO1, SEC13, BET1L, PIGK, ATP6V0D1, POMT1, ARSK, ATP6V1E1, ST6GAL1, NPR1, TGDS, PIGY, PXDNL,
CALR, MNT, LMAN2L, TLR4, ALG2, TLR2, DPEP3, SLC35D3, TMTC4, THRB, ARL5A, SLC35D1, VPS50, MGAT4B, FKRP, PXDN, VPS29, PIGB, DPEP2, VPS52, ATP6V0D2, PLB1, VCX, DAD1, VPS26A,
B4GALT1, HBS1L, TMTC2, UXS1, TMTC3, CSF2, RP1L1, SEC61A1, DERL1, DAG1, KDELR3, ATP6V1E2, IL6, MGAT4A, ALG14, VMA12, MPDU1, HNF1B, MED10, EPDR1, NAT8, IL10, SLC35A2, IGF2R, IL1B,
SPACA3, B3GLCT, PDZD2, RNPC3, EOGT, TRIM62, WDFY1, B3GAT3, MRC1, TNF, PAICS, G6PC3, MED7, MCFD2, SRD5A3, PGAP1, PGM1, ATP6V1C2, PPIH, PGA4, TALDO1, NAPG, PIGM, KDELR2, NPL,
PIGQ, PGA3, FBXO43, RABIF, NANS, COX18, GMPPB, PROK2, TMF1, SLC2A10, SMC3, MED6, CYP27A1, PREB, RNF144B, PRPF4, NYX, AOX1, HGSNAT, LOC102724560, ATP6V0B, B4GALT7, ARFRP1, COG2, RAD52,
RNF26, EXOSC5, COG8, LRBA, SEC63, ZCCHC8, PGK1, VPS35, CD200, UTS2R, XYLT2, GCC1, MND1, CTDSP2, ZBED1, BLZF1, TAF5, DSCC1, HSPA4, COG4, SUDS3, MID2, MMUT, SLC9B1, B4GALT5,
LMAN2, ATP6V1D, EPHA6, EMC1, DYNLRB1, PARS2, CAP1, ANKRD44, OGA, CUX1, SRMS, SLC38A1, HOOK2, SYK, CA9, SLC9A9, VPS53, TAF12, UBA3, ATP6V1C1, PDCD11, GALNT3, ICAM3, MCM7, BAG4,
COQ8B, MYC, CRISP1, SGSH, SLC19A2, LGALS3, GALNS, DENND2B, SAP18, GOSR2, ENO2, VPS51, CRISP2, TAC4, DPEP1

Gene list: Mannan polymerase complex
Link: http://amigo.geneontology.org/amigo/term/GO:0000136
